Gene list: FBXW8
Species: Homo sapiens
Database: Enrichr library BioPlex 2017
Set type: proteins that physically interact with the named protein or belong to its complex
Resource: http://bioplex.hms.harvard.edu/

Genes (11):
- CASQ2 (calsequestrin 2)
- CCT3 (chaperonin containing TCP1 subunit 3)
- CCT7 (chaperonin containing TCP1 subunit 7)
- CETN1 (centrin 1)
- KLHL2 (kelch like family member 2)
- MAPK14 (mitogen-activated protein kinase 14)
- TTC29 (tetratricopeptide repeat domain 29)
- ZFC3H1 (zinc finger C3H1-type containing)
- ZNF263 (zinc finger protein 263)
- ZNF408 (zinc finger protein 408)
- ZNF669 (zinc finger protein 669)
